antennal glomerulus D
Drosophila melanogaster, FlyBase phenotype annotations (phenotypic class, or the anatomical structure affected)

Genes whose perturbation gives this phenotype (1):
- acj6 (abnormal chemosensory jump 6): acj6<6> (somatic clone) PMID:12553905
